# very-low-density lipoprotein particle receptor activity

Organism: Bos taurus
Source: Gene Ontology annotations
Aspect: molecular function
Evidence codes: IEA electronic annotation

Combining with a very-low-density lipoprotein particle and delivering the very-low-density lipoprotein into the cell via endocytosis.

Genes annotated directly (3):
- VLDLR (very low density lipoprotein receptor): enables, IEA
- LRP8 (LDL receptor related protein 8): enables, IEA
- LDLR (low density lipoprotein receptor): enables, IEA

Identifier: GO:0030229
Synonyms: very-low-density lipoprotein receptor activity; VLDL receptor
Parent terms: is a lipoprotein particle receptor activity
